# striated muscle cell development (GO:0055002)

Organism: Danio rerio
Source: FishEnrichr library GO Biological Process 2018
Set type: genes annotated to a Gene Ontology biological process

Genes (51):
- ache (acetylcholinesterase (Yt blood group))
- actn2b (actinin, alpha 2b)
- b4gat1 (beta-1,4-glucuronyltransferase 1)
- crppa (CDP-L-ribitol pyrophosphorylase A)
- cryaba (crystallin, alpha B, a)
- cryabb (crystallin, alpha B, b)
- cxcl12a (C-X-C motif chemokine ligand 12a)
- cxcr4a (C-X-C motif chemokine receptor 4a)
- dag1 (dystroglycan 1)
- dmd (dystrophin)
- dmrt2b (doublesex and mab-3 related transcription factor 2b)
- dnm2b (dynamin 2b)
- fkrp (fukutin related protein)
- fktn (fukutin)
- fxr1 (FMR1 autosomal homolog 1)
- gmppb (GDP-mannose pyrophosphorylase B)
- gpc4 (glypican 4)
- gsk3ab (glycogen synthase kinase 3 alpha b)
- hsp90aa1
- ihhb (Indian hedgehog signaling molecule b)
- ilk (integrin linked kinase)
- itgb1b (integrin subunit beta 1b)
- lef1 (lymphoid enhancer binding factor 1)
- mat2aa (methionine adenosyltransferase 2Aa)
- mbnl2 (muscleblind-like splicing regulator 2)
- mef2ca (myocyte enhancer factor 2ca)
- mef2cb (myocyte enhancer factor 2cb)
- megf10 (multiple EGF-like-domains 10)
- myod1 (myogenic differentiation 1)
- myot (myotilin)
- naca (nascent polypeptide associated complex subunit alpha)
- neb (nebulin)
- nrap (nebulin-related anchoring protein)
- ogg1 (8-oxoguanine DNA glycosylase)
- pgm5 (phosphoglucomutase 5)
- pomgnt2 (protein O-linked mannose N-acetylglucosaminyltransferase 2 (beta 1,4-))
- prox1a (prospero homeobox 1a)
- scube1 (signal peptide, CUB domain, EGF-like 1)
- scube2 (signal peptide, CUB domain, EGF-like 2)
- scube3 (signal peptide, CUB domain, EGF-like 3)
- selenon (selenoprotein N)
- shha (sonic hedgehog signaling molecule a)
- shhb (sonic hedgehog signaling molecule b)
- tcf3a (transcription factor 3a)
- tln1 (talin 1)
- tmod1 (tropomodulin 1)
- tmod2 (tropomodulin 2)
- tmod4 (tropomodulin 4 (muscle))
- tnni2a
- ttn.2 (titin, tandem duplicate 2)
- unc45b (unc-45 myosin chaperone B)
